Organism: Homo sapiens
Source: DSigDB
Evidence: PubChem bioassay activity

Targets (10):
- KCNH2 (potassium voltage-gated channel subfamily H member 2)
- ARNT (aryl hydrocarbon receptor nuclear translocator)
- MDM4 (MDM4 regulator of p53)
- PTGER2 (prostaglandin E receptor 2)
- MDM2 (MDM2 proto-oncogene)
- TDP1 (tyrosyl-DNA phosphodiesterase 1): Potency 3.6626 uM; Potency 23.1093 uM
- TACC3 (transforming acidic coiled-coil containing protein 3)
- SENP6 (SUMO specific peptidase 6)
- SENP8 (SUMO peptidase family member, NEDD8 specific)
- PREPL (prolyl endopeptidase like)

Compound: Isotetrandrine
